Organism: Homo sapiens
Source: Enrichr library PFOCR Pathways 2023
Set type: genes read from a pathway figure of a published paper
Resource: https://pfocr.wikipathways.org/

Genes (10):
- C2 (complement C2)
- EDAR (ectodysplasin A receptor)
- EHF (ETS homologous factor)
- MED1 (mediator complex subunit 1)
- MED13 (mediator complex subunit 13)
- PRSS1 (serine protease 1)
- PRSS2 (serine protease 2)
- ST18 (ST18 C2H2C-type zinc finger transcription factor)
- TRY10
- TUBB (tubulin beta class I)

Set: PMC3123876 F6
Study: PMC3123876
